SLC4A7
Homo sapiens, miEAA, NPInter mature

microRNAs (84):
hsa-miR-1243, hsa-miR-548o-3p, hsa-miR-25-3p, hsa-miR-570-3p, hsa-miR-30d-3p, hsa-miR-19b-1-5p, hsa-miR-4271, hsa-miR-454-3p, hsa-miR-130a-3p, hsa-miR-3121-3p, hsa-miR-221-3p, hsa-miR-548n, hsa-miR-223-3p, hsa-miR-151a-3p, hsa-miR-562, hsa-miR-222-3p, hsa-miR-544b, hsa-miR-513a-3p, hsa-miR-559, hsa-miR-548c-3p, hsa-miR-7-2-3p, hsa-miR-548j-5p, hsa-miR-4302, hsa-miR-421, hsa-miR-3065-3p,
hsa-miR-130b-3p, hsa-miR-6838-5p, hsa-miR-545-3p, hsa-miR-548k, hsa-miR-510-5p, hsa-miR-548l, hsa-miR-1283, hsa-miR-198, hsa-miR-648, hsa-miR-181a-2-3p, hsa-miR-34b-3p, hsa-miR-301a-3p, hsa-miR-195-3p, hsa-miR-196a-3p, hsa-miR-187-3p, hsa-miR-548w, hsa-miR-527, hsa-miR-16-1-3p, hsa-miR-655-3p, hsa-miR-19a-3p, hsa-miR-4282, hsa-miR-196b-3p, hsa-miR-301b-3p, hsa-miR-4295, hsa-miR-4328,
hsa-miR-548d-3p, hsa-miR-193a-3p, hsa-miR-548b-3p, hsa-miR-624-3p, hsa-miR-15b-3p, hsa-miR-649, hsa-miR-548a-5p, hsa-miR-30e-3p, hsa-miR-518a-3p, hsa-miR-646, hsa-miR-450b-3p, hsa-miR-4252, hsa-miR-205-3p, hsa-miR-548i, hsa-miR-548x-3p, hsa-miR-411-3p, hsa-miR-30a-3p, hsa-miR-15a-3p, hsa-miR-30b-3p, hsa-miR-363-3p, hsa-miR-1284, hsa-miR-582-3p, hsa-miR-770-5p, hsa-miR-449c-3p, hsa-miR-3163,
hsa-miR-30c-1-3p, hsa-miR-424-3p, hsa-miR-1261, hsa-miR-449b-3p, hsa-miR-186-3p, hsa-miR-497-3p, hsa-miR-192-3p, hsa-miR-548h-5p, hsa-miR-96-3p
